Curated Gene Ontology annotations of one organism
Evidence codes: IDA direct assay; IKR key residues

chitin binding (molecular function, GO:0008061)
- S4S1V9 (Chitinase-like lectin): NOT enables, IDA PMID:23717482

chitinase activity (molecular function, GO:0004568)
- S4S1V9: NOT enables, IKR PMID:23717482

Organism: Tamarindus indica
